# purine nucleobase catabolic process

Organism: Schizosaccharomyces pombe
Source: Gene Ontology annotations
Aspect: biological process
Evidence codes: IBA biological aspect of ancestor; ISS sequence or structural similarity

The chemical reactions and pathways resulting in the breakdown of purine nucleobases, one of the two classes of nitrogen-containing ring compounds found in DNA and RNA, which include adenine and guanine.

Genes annotated directly (2):
- dal1 (ureidoglycolate hydrolase): involved in, ISS
- uro1 (uricase): involved in, IBA

Further genes annotated to more specific terms (4):
dea2, gud1, SPOM_SPBC1683.02, xan1

Identifier: GO:0006145
Synonyms: purine base breakdown; purine base catabolic process; purine base catabolism; purine base degradation
Parent terms: is a purine nucleobase metabolic process; is a nucleobase catabolic process; is a purine-containing compound catabolic process
Child terms with annotated genes: adenine catabolic process (2); guanine catabolic process (1); xanthine catabolic process (1)
